EVC
Homo sapiens, miEAA, miRTarBase mature

microRNAs (53):
hsa-miR-3175, hsa-miR-548f-5p, hsa-miR-508-5p, hsa-miR-940, hsa-miR-665, hsa-miR-766-3p, hsa-miR-4252, hsa-miR-1343-5p, hsa-miR-8089, hsa-miR-4667-5p, hsa-miR-1827, hsa-miR-4700-5p, hsa-miR-339-5p, hsa-miR-455-3p, hsa-miR-4537, hsa-miR-485-5p, hsa-miR-4478, hsa-miR-6763-5p, hsa-miR-548x-5p, hsa-miR-939-5p, hsa-miR-4649-3p, hsa-miR-4768-3p, hsa-miR-873-5p, hsa-miR-4433a-3p, hsa-miR-3609,
hsa-miR-3150a-3p, hsa-miR-548aj-5p, hsa-miR-335-5p, hsa-miR-4435, hsa-miR-7703, hsa-miR-6884-5p, hsa-miR-612, hsa-miR-548g-5p, hsa-miR-939-3p, hsa-miR-661, hsa-miR-548az-5p, hsa-miR-5189-5p, hsa-miR-548t-5p, hsa-miR-6808-5p, hsa-miR-6849-3p, hsa-miR-3190-5p, hsa-miR-7160-5p, hsa-miR-3187-5p, hsa-miR-2278, hsa-miR-6720-5p, hsa-miR-6825-5p, hsa-miR-6893-5p, hsa-miR-6860, hsa-miR-548ah-5p, hsa-miR-6512-3p,
hsa-miR-4793-3p, hsa-miR-3929, hsa-miR-1285-3p
